Organism: Homo sapiens
Source: Rat Genome Database disease ontology annotations
Evidence codes: IAGP association of genotype and phenotype

Genes annotated directly (1):
- IL21R (interleukin 21 receptor): IAGP from ClinVar; IAGP from OMIM; IAGP from ClinVar PMID:18254984; 4 more

Disease: immunodeficiency 56
A combined T cell and B cell immunodeficiency characterized by B- and T-cell defects including defective class-switched B cells, low IgG, defective antibody response, and defective T-cell responses to certain antigens, and variable dysfunction of NK cells that has material basis in homozygous or compound heterozygous mutation in the IL21R gene on chromosome 16p12.1.
Identifier: DOID:0111982
Synonyms: combined immunodeficiency due to IL21R deficiency; cryptosporidiosis-chronic cholangitis-liver disease syndrome; IL21R immunodeficiency; IL21R-RELATED CONDITION; IMD56; immunodeficiency type 56
Parent terms: is a autosomal recessive disease; is a combined T cell and B cell immunodeficiency
